# ATP transmembrane transporter activity (GO:0005347)

Organism: Caenorhabditis elegans
Source: WormEnrichr library Coexpression Predicted GO Molecular Function 2018
Set type: genes predicted for the term from their co-expression with genes already linked to it

Genes (200):
air-1, Y116A8C.24, wht-4, C56A3.8, wht-8, F23C8.8, ZK354.2, C28A5.6, frk-1, B0218.5, cpb-2, T12C9.7, rnh-1.1, F26A1.4, C34B2.3, klp-17, nkb-2, C33F10.12, dot-1.3, chn-1, C18H7.4, T06C10.3, acl-13, F21F3.2, ZK177.2,
inx-14, ZK973.1, ZK970.8, C09D4.3, W03A5.1, T11F8.4, kin-35, scrm-6, C49C8.1, K09B11.5, F53A2.11, mex-6, kmo-2, W01B6.5, ubc-24, F36H12.9, abt-5, F23C8.7, wht-6, tag-191, C03C10.2, cpb-1, paf-1, ZC581.2, C24F3.2,
dhhc-12, twk-37, clp-6, ttbk-8.2, erl-1, elo-8, T15B12.2, C08F8.6, W03G9.5, sulp-6, spe-55, F38E1.3, marc-1, mel-26, F32B4.2, Y69F12A.1, K06H7.8, kin-26, T19D12.5, Y38H8A.4, C10G11.8, Y69E1A.3, gen-1, cdc-25.4, skpt-1,
Y73B6A.1, ZK622.1, K09E4.1, marc-2, tag-344, C55C3.8, cysl-4, D2045.5, T25B9.4, T05A7.6, Y39G8C.2, pck-3, F26E4.5, ttbk-2.1, tag-314, dhhc-6, kin-24, cbs-2, spe-8, spe-10, kin-21, elo-7, B0524.2, T05C12.1, F57B9.8,
C27A7.5, him-3, R13H9.6, cgt-3, cas-2, C35E7.10, ZK507.3, ZK666.8, C05C12.1, spe-21, Y43C5B.2, best-12, C50F4.10, catp-4, spsb-2, H05L14.1, M05D6.1, spe-6, R11E3.1, C26E6.1, C55B7.10, pas-2, F22B3.8, got-2.1, uggt-2,
nte-2, Y106G6E.1, K11C4.1, ggtb-1, scrm-7, scrm-5, F26A1.3, C14A4.13, C06A8.6, F41G3.5, F59A3.8, fer-1, ctl-3, best-6, glna-3, C09B9.85, F53C3.1, exl-1, best-25, Y52D5A.2, C25A8.5, ttbk-2.2, acdh-8, ntp-1, F59A6.4,
C55C3.4, obr-2, spe-41, htas-1, scrm-8, ZK354.6, nfyc-1, K07A3.3, B0207.7, wht-5, spe-4, C27D6.11, his-70, best-26, tut-2, C27D8.1, C56G2.5, W06F12.3, C50H2.7, D2024.1, T05F1.8, R10D12.10, Y44A6D.5, ZK945.8, alh-2,
C14C10.1, mib-1, T25B9.5, T21G5.1, abt-1, F25F2.1, F35C11.3, ZK507.1, F37A4.5, M7.7, T09B4.7, C30F12.2, ttbk-8.1, ZC581.7, F33D11.7, spe-44, hop-1, kin-5, fog-3, clp-3, gskl-2, C52E4.7, gna-2, best-11, W02B12.12
